Organism: Homo sapiens
Source: ChEA3 tissue library, endocrine glands
Content: genes co-expressed with the factor in samples of this tissue

Co-expressed genes (300):
OTOG, MYL12BP1, YWHAZP2, TTC23L, RP11-467L13.5, GABRA1, PCDHGA1, CTB-47B8.1, RP11-114G11.3, RP11-480I12.9, RP11-169K17.2, RP11-380G5.3, OR1K1, BTF3L4P4, AC133141.1, RP11-83M16.1, TEDDM2P, RP11-368J22.2, CTD-3107M8.1, OR5F1, RPS20P5, MTND4P5, CCR12P, U66059.29, RP11-126O22.9,
RP1-56K13.6, PRSS59P, CBX1P3, RP11-777B9.4, RP11-748L13.7, MTND1P27, IPPKP1, PSMD8P1, POTEB, PTGER4P2, RP11-748L13.2, DRD5, KRTAP10-6, RP11-813P10.2, RP11-550C4.4, RP4-654H19.2, CIR1P1, AC004980.8, FABP5P1, OR7E104P, RP11-417J1.3, RP11-486O13.3, RP4-603I14.3, CBX1P1, MIX23P1,
PRR25, RP11-453D16.2, PPIAP27, RPL37P1, CTD-2528L19.3, SPCS2P1, GABRB1, OR52N4, PABIR1, CH17-8C20.5, SAGE4P, SP3P, LLNLR-271C9.1, RPL35AP32, EIF4BP8, TNFSF14, RPL17P26, DQX1, SNRPGP10, RP11-404P21.8, RP11-167N24.3, RP11-49G2.4, TMEM270, RP11-401N16.2, AC108448.2,
RP11-8P13.1, EYS, TWIST2, RNASE13, RP11-432F4.2, RP11-365H23.1, RPSAP66, CFL1P6, CALHM5, SMIM12, OSTCP1, RP4-725G10.3, HNRNPA1P65, MTND4P4, RHBDF1P1, RPS18P6, RP1-140K8.2, ADH5P4, ABT1, TXNDC2, NIFKP3, AGGF1P8, RPL12P15, RAD23BP1, GS1-21A4.2,
RP11-172F4.2, BOLA2P2, CTD-2515H24.1, RPL37AP1, NTSR1, SPDYE19P, TSGA10IP, DNM1P46, ARX, BOLA3P3, AC080125.1, RPS27AP2, AC004129.9, HTRA4, RPL17P25, CYP2AB1P, CCDC27, PPIAP23, RPL36AP29, CTB-31N19.4, TEX35, GPR63, RP11-752P2.2, UBE2J2, SYCE2,
ADAM8, MUCL1, RPGR, RP11-298C3.2, RPL7AP3, RP11-510M2.7, RPS3AP43, RP11-520H14.1, ZNF426, ALMS1P1, MATN4, RP11-629F19.1, TSSK6, HNRNPA3P7, RPL37AP8, ZNF92, RP11-235E17.2, RDH14, VWA3B, TLCD5, RP11-21G15.1, RP11-364M6.1, RTN4IP1, TTLL2, PFN4,
RPL5P14, RP1-274L7.4, RP11-494K3.2, RP11-20I20.1, RP4-781L3.1, CNGA4, AC109829.2, NUP210L, RPL35P4, NPM1P37, EEF1A1P36, PMCHL1, AF121897.4, AC138517.6, PI3, RPL6P8, RPS4XP7, RPL21P42, SAMM50, BTF3L4P2, RP11-318A15.7, RPS3AP14, LRRC71, HENMT1, WASHC2FP,
RP11-342F17.2, GXYLT1P5, RP11-221H10.2, PGM2, LAMTOR3P2, RP11-379B18.1, SYT3, MEX3A, NPM1P31, NFE2L3P1, AC008810.1, AL135745.1, RP11-390F4.2, NXNL1, POTEH, RP11-8J23.1, COX6B2, ALG10B, MTCP1, RP11-305L7.5, SPDYE9, RP11-407P18.1, OR7A17, ANXA8, CTD-2207O23.10,
NXPE4, DNAJC19P1, RP11-70F11.2, JPH4, CDC7, S100B, BLK, RPL5P32, FATE1, PFN1P11, RP11-398J16.1, DYNLT4, GNPDA2, RAET1E, WASHC2EP, FAM169BP, EXO5, FOXH1, RPS4XP8, RP11-447H19.3, RP11-330L19.1, RP11-603J24.7, MLC1, TMEM60, GDPD2,
SOX8, SMDT1, RP11-685B14.1, TMEM191C, GATA4, IL17RB, RP11-262D11.2, GAPDHP24, RPS11P6, ZNF548, CTC-329H14.1, LRRC49, RP11-126D17.1, ASB10, RPL37P6, RP4-778K6.1, MYO16, RP11-438L7.3, RP11-165H4.2, SNAPC5, RP11-728C8.1, RPSAP46, CTB-159G17.3, ACP3, RAB23,
RP11-360D2.2, AC073551.1, RP11-435F17.1, RPL9P18, OR8S1, RPL35P2, FAM241B, SNTG1, CARM1LP, UBE2V1P2, TNR, EID2B, POLR2C, RP11-2C24.9, RPL13AP5, VDAC1P4, IL12RB1, CTD-3214H19.12, CELA2A, YWHAZP3, PDSS1, VWDE, TTC41P, C9orf152, OR7E94P,
CTA-963H5.5, TRIM27, USP45, RP3-347M6.1, AC010412.1, AC022405.1, SLC2A5, PLA2G2C, MND1, HNRNPA1P56, AC009302.2, MAP1A, SAC3D1, C5, WRAP73, RP11-203I2.2, RP11-219G10.1, SETMAR, DPH3, CFL1P4, CD79A, SNAI2, RPL21P122, KRT18P60, RNF25

Transcription factor: PRDM14 (PR/SET domain 14)
